MP_ABNORMAL_EXTRACELLULAR_MATRIX_MORPHOLOGY
Mus musculus, MSigDB 2026.2.Mm, Mammalian Phenotype Ontology

any structural anomaly of the structure lying external to one or more cells, which provides structural support for cells or tissues; in mammals, the extracellular matrix is completely external to the cell

Exact source: MP:0013258

Members (106):
Col18a1, Uvrag, Asxl2, Slc4a1, Itgb8, Nid1, Adm, Pdgfrb, Tnni3, Reck, Pomgnt1, Lama2, Aars1, Ppp3r1, Opa3, Myo7a, Tcf23, Lama5, Ilk, Lamc1, Lamc2, Zmpste24, Adtrp, Pxdn, Ctsl,
Bcl6, Raf1, Chchd10, Flnb, Itga6, Adamtsl2, Foxc1, Crim1, Atp2a2, Slc2a4, Lama4, Mypn, Col17a1, Mybpc3, Hspg2, Lmna, Ighmbp2, Tbc1d25, Rtl1, Tnnc1, Wrn, Fbxw5, Tnnt2, Pomgnt2, Myh10,
Gas2l3, Antxr1, Akap13, Col4a3, Tlr2, Cav2, Plod3, Col4a1, Plau, Fkbp10, Frem2, Cmya5, Ttn, Hey2, Atp13a3, Bicd2, Adamts17, Crppa, Mylk3, Fras1, Setd7, Fn1, Cap2, Ctnnal1, Apmap,
Gt(ROSA)26Sor, Adamts10, B4gat1, Sos1, Nox4, Flrt3, Col1a1, Col13a1, Csrp3, Agtr1a, Nek6, Mmp14, Dnm1l, Npr1, Slc8a1, mt-Co1, Nono, Ace2, Impg2, Prelp, Fktn, Slc31a1, P4ha1, Npy1r, Xirp1,
Des, Myh6, Gas2, Adgrg1, Plat, Spint1
